Organism: Homo sapiens
Source: Enrichr library Rummagene signatures
Set type: gene sets mined from supplementary tables of open-access papers
Resource: https://rummagene.com/

Labelled up (20):
- CLDN14 (claudin 14)
- DHRS4 (dehydrogenase/reductase 4)
- DHRS4L1 (dehydrogenase/reductase 4 like 1 (pseudogene))
- DHRS4L2 (dehydrogenase/reductase 4 like 2)
- DNAJB12 (DnaJ heat shock protein family (Hsp40) member B12)
- DSCAML1 (DS cell adhesion molecule like 1)
- DUOXA2 (dual oxidase maturation factor 2)
- FBXL16 (F-box and leucine rich repeat protein 16)
- IRX3 (iroquois homeobox 3)
- JAKMIP3 (Janus kinase and microtubule interacting protein 3)
- LECT2 (leukocyte cell derived chemotaxin 2)
- NOS2 (nitric oxide synthase 2)
- OR51I1 (olfactory receptor family 51 subfamily I member 1)
- PLA2G1B (phospholipase A2 group IB)
- POLR3E (RNA polymerase III subunit E)
- SNRPD2 (small nuclear ribonucleoprotein D2 polypeptide)
- TOMM7 (translocase of outer mitochondrial membrane 7)
- TRPC5 (transient receptor potential cation channel subfamily C member 5)
- UNC45B (unc-45 myosin chaperone B)
- ZFTRAF1 (zinc finger TRAF-type and ring finger containing 1)

Gene set: PMC5354678-oncotarget-08-10531-s007.xlsx-Chea Up PIK3Ca Altered T Test s-Unnamed 9
Study: PMC5354678
